ZNF593 (Homo sapiens): relations recorded in curated interaction databases

ZNF593 interacts with ARRDC3 (IntAct/BioGRID) [PMID 28514442]; ATG16L1 (BioGRID) [PMID 30196744]; ATP6V1A (BioGRID) [PMID 22939629]; BMI1 (IntAct/BioGRID) [PMID 34316702]; CCDC60 (IntAct/BioGRID) [PMID 28514442]; CGAS (IntAct/BioGRID) [PMID 28514442]; CHCHD10 (IntAct/BioGRID) [PMID 28514442]; CHCHD2 (BioGRID) [PMID 33961781]; CLEC3A (IntAct/BioGRID) [PMID 28514442]; DDIT4L (IntAct/BioGRID) [PMID 32296183]; DNPH1 (BioGRID) [PMID 22939629]; EFTUD2 (BioGRID) [PMID 28515276]; EGLN3 (BioGRID) [PMID 26972000]; ESR1 (IntAct/BioGRID) [PMID 31527615]; EZH2 (BioGRID) [PMID 27634302]; FGF3 (IntAct/BioGRID) [PMID 28514442, 33961781]; FZR1 (BioGRID) [PMID 33306668]; GPR3 (IntAct/BioGRID) [PMID 21988832]; LNX1 (IntAct/BioGRID) [PMID 25416956]; LTA4H (BioGRID) [PMID 22939629]; LUC7L2 (BioGRID) [PMID 33961781]; MAP3K20 (IntAct/BioGRID) [PMID 21900206]; MAP3K7 (IntAct/BioGRID) [PMID 21900206]; MAPK8IP2 (IntAct/BioGRID) [PMID 21900206]; MAX (BIND) [PMID 12808131].
ZNF593 interacts with MECP2 (IntAct/BioGRID) [PMID 28514442]; MEPCE (BioGRID) [PMID 29845934]; MYC (BIND/BioGRID) [PMID 12808131, 35013218]; MYCN (BioGRID) [PMID 35013218]; NEUROG3 (IntAct/BioGRID) [PMID 28514442, 33961781]; NSD2 (BioGRID) [PMID 31248990]; NUDCD2 (BioGRID) [PMID 22939629]; PFAS (BioGRID) [PMID 22939629]; PICK1 (IntAct/BioGRID) [PMID 32296183]; PMAIP1 (BioGRID) [PMID 32913203]; POLR1H (IntAct/BioGRID) [PMID 20211142]; PPP3CA (BioGRID) [PMID 33961781]; PRDX4 (BioGRID) [PMID 22939629]; PRM2 (BioGRID) [PMID 33961781]; PRR20A (BioGRID) [PMID 28514442]; PRR20B (BioGRID) [PMID 28514442]; PRR20C (BioGRID) [PMID 28514442]; PRR20D (BioGRID) [PMID 28514442]; PRR20E (IntAct/BioGRID) [PMID 28514442]; RAB1A (IntAct/HPRD) [PMID 16169070]; RB1 (IntAct) [PMID 34591642]; RC3H2 (BioGRID) [PMID 30209976]; SDC1 (BioGRID) [PMID 22939629]; SEC23IP (BioGRID) [PMID 22939629]; SERBP1 (BioGRID) [PMID 28695742].
ZNF593 interacts with SLC16A11 (IntAct) [PMID 28666119]; SRPK2 (BioGRID) [PMID 26167880]; SSB (BioGRID) [PMID 26344197]; SURF6 (BioGRID) [PMID 33961781]; SUZ12 (BioGRID) [PMID 27634302]; TAF1 (BIND) [PMID 12808131]; UBR1 (BioGRID) [PMID 22939629]; UCHL3 (BioGRID) [PMID 22939629]; USO1 (BioGRID) [PMID 22939629]; USP5 (BioGRID) [PMID 22939629]; ZNF512 (IntAct/BioGRID) [PMID 28514442]; ZNF689 (BioGRID) [PMID 33961781]; ZRANB1 (BioGRID) [PMID 35944360].